MP_ABNORMAL_TEMPORAL_BONE_MORPHOLOGY
Mus musculus, MSigDB 2026.2.Mm, Mammalian Phenotype Ontology

any structural anomaly of the large, irregular bone located at the base and side of the skull; consists of three parts at birth: squamous, tympanic, and petrous

Exact source: MP:0005272

Members (66):
- Adcy9 (adenylate cyclase 9)
- Alx1 (ALX homeobox 1)
- Ank (progressive ankylosis)
- Bmp7 (bone morphogenetic protein 7)
- Bmper (BMP-binding endothelial regulator)
- Cachd1 (cache domain containing 1)
- Ccp110 (centriolar coiled coil protein 110)
- Chd7 (chromodomain helicase DNA binding protein 7)
- Chrd (chordin)
- Dlx2 (distal-less homeobox 2)
- Dlx5 (distal-less homeobox 5)
- Dlx6 (distal-less homeobox 6)
- Ece1 (endothelin converting enzyme 1)
- Ednra (endothelin receptor type A)
- Enpp1 (ectonucleotide pyrophosphatase/phosphodiesterase 1)
- Eya1 (EYA transcriptional coactivator and phosphatase 1)
- Fgf9 (fibroblast growth factor 9)
- Fgfr1 (fibroblast growth factor receptor 1)
- Fgfr3 (fibroblast growth factor receptor 3)
- Fign (fidgetin)
- Foxc2 (forkhead box C2)
- Foxi1 (forkhead box I1)
- Foxi3 (forkhead box I3)
- Foxn3 (forkhead box N3)
- Gas1 (growth arrest specific 1)
- Gbx2 (gastrulation brain homeobox 2)
- H13 (histocompatibility 13)
- Hectd1 (HECT domain E3 ubiquitin protein ligase 1)
- Hmx1 (H6 homeobox 1)
- Hoxa2 (homeobox A2)
- Ift56 (intraflagellar transport 56)
- Igf1r (insulin-like growth factor I receptor)
- Lama2 (laminin, alpha 2)
- Lmx1a (LIM homeobox transcription factor 1 alpha)
- Mafb (MAF bZIP transcription factor B)
- Mn1 (Mn1 proto-oncogene, transcriptional regulator)
- Nedd4 (neural precursor cell expressed, developmentally down-regulated 4)
- Nog (noggin)
- Otx2 (orthodenticle homeobox 2)
- Pax3 (paired box 3)
- Pax8 (paired box 8)
- Pbx1 (pre B cell leukemia homeobox 1)
- Phex (phosphate regulating endopeptidase homolog, X-linked)
- Pou3f3 (POU domain, class 3, transcription factor 3)
- Pou3f4 (POU domain, class 3, transcription factor 4)
- Prkra (protein kinase, interferon inducible double stranded RNA dependent activator)
- Prrx1 (paired related homeobox 1)
- Rara (retinoic acid receptor, alpha)
- Rogdi (rogdi homolog)
- Rpl38 (ribosomal protein L38)
- Rspo2 (R-spondin 2)
- S1pr2 (sphingosine-1-phosphate receptor 2)
- Satb2 (special AT-rich sequence binding protein 2)
- Scube1 (signal peptide, CUB domain, EGF-like 1)
- Scube3 (signal peptide, CUB domain, EGF-like 3)
- Sh3pxd2a (SH3 and PX domains 2A)
- Six1 (sine oculis-related homeobox 1)
- Spry2 (sprouty RTK signaling antagonist 2)
- Tbx1 (T-box 1)
- Tbx10 (T-box 10)
- Tbx15 (T-box 15)
- Tcof1 (treacle ribosome biogenesis factor 1)
- Tgfb2 (transforming growth factor, beta 2)
- Tnfrsf11b (tumor necrosis factor receptor superfamily, member 11b (osteoprotegerin))
- Tub (TUB bipartite transcription factor)
- Twist1 (twist basic helix-loop-helix transcription factor 1)
